GO term: thiamine salvage
Species: Candida dubliniensis CD36
Database: Gene Ontology annotations
Description: A process that generates thiamine (vitamin B1) from derivatives of it without de novo synthesis.
Identifier: GO:0036172
Parent terms: is a pyrimidine-containing compound salvage; is a thiamine biosynthetic process
Aspect: biological process
Evidence codes: IEA electronic annotation

Genes annotated directly (2):
- PHO113 (acid phosphatase): acts upstream of or within, IEA
- PHO114 (Pho114p): acts upstream of or within, IEA
